CX-5279
Homo sapiens, Probes & Drugs

Targets (5):
- CSNK2A2 (casein kinase 2 alpha 2): biochemical pActivity 8.04
- CSNK2A3 (casein kinase 2 alpha 3): biochemical pActivity 8.04
- CSNK2B (casein kinase 2 beta): biochemical pActivity 8.04
- PIM1 (Pim-1 proto-oncogene, serine/threonine kinase): inhibitor; biochemical pActivity 5.07
- CSNK2A1 (casein kinase 2 alpha 1): biochemical pActivity 8.04
